Transcription factor: HES6 (hes family bHLH transcription factor 6)
Species: Homo sapiens
Database: DoRothEA, low-confidence levels D and E
Confidence scale: A (highest, curated) to E (lowest, predicted from motifs or co-expression)

Confidence E, negative mode of regulation (1):
ASCL1

Confidence E, positive mode of regulation (198):
ATP13A2, CCNQ, NDUFB2, SCX, ZNF628, ST6GALNAC4, RNASEH2C, EFHD2, POLD2, LRFN4, NAA38, CLTB, JTB, TIMM13, RNF187, ERFE, ITPK1, ZNF428, NDUFS8, MPC2, TENT5B, CLTA, MIEN1, SDF2L1, NAT14,
BCL2L12, MRPS15, PRAF2, UBE2J2, PWWP2B, KCNH3, HOMER3, HSPE1, ZNF768, TKT, MARS1, MRPL12, PPP1R16A, MLLT1, CDR2L, RAMP1, TPGS1, MRPL52, HPCAL1, ARPC1B, BTBD6, LSM4, BCKDK, LAGE3, CACFD1,
BOP1, COX17, MLST8, SPATA2L, ATP5MF, MCRIP1, MCRIP2, FBXW9, AACS, CRELD2, CSNK1G2, NCBP2AS2, SLC22A4, CIB1, MPG, NKD2, YIF1B, TSSC4, SLC25A11, LRRC73, YJU2, ALG1, REPIN1, SMIM29, TRMT61A,
STK32C, EPN1, TMEM147, MRPS12, FAM53B, EIF6, SNAPC2, PGP, TXNL4A, PIN1, PUF60, PPP2R5B, POLR2E, PHPT1, HTR1A, C1orf122, H2AX, SNF8, NSMF, BCR, SLC39A3, SPG21, THOP1, NR2F6, GAS2L1,
ATP5F1D, SLC52A2, CTXN1, PITPNM1, NUBP2, GPR137, WIZ, PSAT1, ZFAND2A, ANKRD9, DTYMK, TRAF2, SHKBP1, CD320, MRPS34, PRELID1, SSBP4, RABIF, UQCC3, METRN, NAA10, HMG20B, POLR2J, CCDC107, ATAD3A,
ZNF511, HSPBP1, ZNF688, UBE2S, NDUFS6, AURKAIP1, IFRD2, MBD3, VPS4B, DYNC2I2, RPS19BP1, SEC61B, RHOC, HMBS, ADAP1, TUSC2, PLPPR2, BHLHE40, C11orf24, SLC2A6, PSMD9, BCAR1, SSNA1, URM1, NUTF2,
CISD3, PPP1R14B, EXOC4, SLX9, ELOVL6, FADS2, ZNF787, PARD6A, SERF2, SAMD1, CCDC124, E2F4, C21orf58, MTLN, ZNRD2, ARHGEF40, GADD45GIP1, MRPL14, SLIRP, ANTKMT, LSM10, BBLN, LSM7, UBE2F, FAM50A,
POLE4, NDUFAB1, HMGA1, SELENOS, CCDC85B, MYDGF, YIF1A, CCNE1, CDK2AP1, REXO2, RABAC1, DMPK, RARA, DOHH, MICOS10, ACLY, TMUB1, FBXL15, CREB3, ISOC2, LRRC45, MMP17, DGAT1
